Gene list: CAL27
Species: Homo sapiens
Database: Harmonizome dataset CCLE Cell Line Gene Expression Profiles
Description: Human tongue squamous cell carcinoma established from the poorly differentiated squamous cell carcinoma of the tongue removed from a 56-year-old man before treatment in 1982. (BRENDA Tissue and Enzyme Source Ontology, BTO_0000921)
Set type: cell line
Association: gene-cell line associations by differential expression of gene across cell lines
Measurement: gene expression by microarray

High expression (266):
PML, CCNL1, NUDT22, SERPINB13, LY6D, CAMK2A, LOC100507516, RTP4, METTL17, EXOC3L4, FLJ32790, JADE2, TMEM33, TRAF6, CFB, LRG1, MMP13, LINC00525, IRF1, FAT2, CASP1, GBP1P1, IL17C, CXCL11, SLC39A2,
OASL, TNFAIP2, KRT14, LOC100506813, CAGE1, OTUB1, CAPN1, IFIT3, COMMD9, TTC5, PROM2, ZFPL1, CX3CL1, SMR3A, PIP4P1, NDRG2, S100A8, PGLYRP4, CXCL10, KRT15, DUOX2, TRAFD1, KRT5, CTSC, SERPINB4,
NCOA7, RSAD2, STARD5, S100A7A, TRIM44, RIPK4, ZDHHC24, GPR108, SRD5A2, OLFM4, SLC33A1, PARP9, SBNO2, KLK9, PDHX, CERS3, IDO1, SERPINB3, CELSR1, PRDM7, SLC15A3, EGFR, ZNFX1, IFIT2, PCSK9,
HELZ2, SAMD9L, PSME1, TAP2, ESRRA, STX17, GPR137, ZC3H12A, CD47, ETV7, FXYD3, SAMD9, CASP4, FLJ20712, B4GALT5, APOL6, TAPBP, BBOX1, SLC71A1, CCN6, DUOX1, IPMK, WNT8B, RIGI, SLC25A28,
AQP3, PRRG4, RHCG, CARD14, TYMP, TRIM21, CLDN1, LSS, SOD2, AIM2, IL20, SREBF1, C3, PURB, CCDC196, ELOA2, NRARP, EFHD2, CFHR5, TRAV40, SLC2A6, DNAJB8-AS1, XDH, MIR205, AGBL3,
TNFSF10, S100A9, LEKR1, SNX13, EHBP1L1, LYPD5, SCO2, APOL1, KIAA1671, PARP12, PWRN2, ATP1B3, TNNT3, OAS2, PEDS1, RHBDL2, TP53AIP1, EHF, SECTM1, MRPL49, PARP14, DPP3, CARINH, GBP4, KLK8,
LINC00479, PSMB10, CD14, RPS6KA4, CMPK2, SHFL, FAM171A2, TRIM14, BSG, IKBKE, FSHB, NT5C3A, TIPARP, DDX60, ARSI, PARP2, KCNJ15, IRF6, HACD4, HFE, PSMB9, N4BP1, TCIRG1, PGGHG, TEP1,
CAT, CCL20, CLCA3P, HES2, MMP12, GBP6, TAP1, TP73, MORN1, SLC31A2, SOX15, LOC100129620, APOL3, DENND2B, IFNL1, RHBDF2, DUOXA2, TP63, ISG15, H1-8, S100A12, WNT4, PLEKHF1, DMP1, DDR1,
KRT6C, TMPRSS11D, SDC4, ITGB6, NLGN3, LDLR, GNAO1-AS1, WFDC2, KRT16, GLE1, MPZL1, DLK2, SCD, RCE1, KRT6B, DOLPP1, IFNGR1, RHOV, SHOC1, HERC6, KCNJ2-AS1, LTF, SCGB1A1, PDP1, MX1,
CASP10, TLR5, KYNU, CCDC24, NMI, SP110, SEMA4B, KRT4, WFDC10A, GJB2, MMP10, DBNL, OAS3, MGC27382, MOV10, FGFBP1, PSMB7, SCPEP1, RNASE7, LOC401320, KREMEN2, OR2F1, FJX1, SAMD15, WFDC5,
PKP1, CDH3, FKBP15, APEX1, CLCA4, PPP1R12B, WNT10A, ITIH6, SCGB3A1, LOXL4, OAS1, NOTCH1, NOTCH3, ZNF503-AS1, ZDHHC12, CFAP47

Low expression (195):
SMIM19, TBC1D5, PPP2R1B, DNTT, SEC61A2, RBM20, CYLC2, SPMIP2, SERPINI2, GIT1, OR52D1, SLC20A2, PRPH2, LOC440117, SLC35D3, LOC93432, SLC13A1, CRACR2A, WFDC6, SPATA31E1, ZNF680, C4BPB, NDST3, FGF14-IT1, BRPF1,
TATDN2, LPL, DPYSL2, SETD1A, FAP, MROH8, TAS2R8, ZNF573, OR7C1, GRIA4, SULT1C4, LIN54, EIF1B, CYP11A1, CREM, GRSF1, ZNF611, DDAH2, HCAR1, FGF20, UIMC1, CTDP1, GCGR, CEP135, CCNI,
CBX5, LINC02907, LARP1B, TLR10, ZNF567, ZNF461, ZNF566, CFAP92, ZNF345, CRYM, TAS2R3, NCKIPSD, RNF214, NR3C2, TRIM58, NTF3, GPAT4, TEK, PF4V1, PPP1R3A, EPHX3, LOC730236, MTHFD2L, ZNF607, ZNF571,
GCSAML, LINC00526, CDON, SLN, DSTNP2, LOC100505811, AFG2A, ACSBG1, IL17D, PFKFB4, ESM1, BOLA3-DT, LSM1, WAC, TAFA2, POLR2B, FIP1L1, NKX2-2, TRPM3, CALHM3, USP6, CRELD1, MSTN, ZNF850, HDC,
MYOM3, TREML4, PDZD9, ZNF493, RNF212, WDR38, SPA17, DDX6, RAP1GAP2, ELMOD1, STAM, ZNF701, RNF133, ZNF621, PLPP7, CASP12, C4orf46, TNP1, PKD2L2, CALCR, BLMH, ZNF260, IP6K2, TRIM65, HINFP,
ZNF649, GALR2, CATSPERD, RAF1, CIMIP1, CHST9, OR2S2, CCNY, LEFTY1, NPRL2, RBPMS2, DMRTC2, MC5R, KCTD6, USP38, CD247, THYN1, CHL1, LOC442028, LINC01590, CCDC172, ELOVL2, SIGLEC17P, ELP6, MKRN2,
MOG, ACAD8, JADE1, SPRED2, FBXL21P, LOC100505776, CNIH3, PCDHAC1, ZFR2, RASSF1, TEKT2, SPINK1, PRR3, MAK16, PCDHGC4, RCHY1, ODC1, AMELX, PDE2A, RBM15B, KLHL6, GTF3A, LINC00312, NPFFR2, CNPY1,
SRP72, SOX3, ADA2, ADAM29, ZNF254, BBS7, ZNF614, REG1B, RBM6, GALNT10, LINC00304, ZACN, TTC41P, LIN28B, OR2J3, C5orf34, ZAN, DHX30, YME1L1, MON1A
